Phenotype: normal viability upon nitrogen starvation
Species: Schizosaccharomyces pombe
Database: PomBase single-locus phenotype annotations
Description: A cell population phenotype in which a normal proportion of cells in the population remains viable when cells in a culture are deprived of nitrogen.
Identifier: FYPO:0005549
Synonyms: normal cell population viability upon nitrogen starvation; normal viability upon nitrogen depletion; normal viability upon nitrogen deprivation
Parent terms: is a normal phenotype; is a cell population viability

Genes whose perturbation gives this phenotype (4):
- mre11 (Mre11 nuclease): mre11-D65N (amino_acid_mutation, Not assayed or wild type, cell growth assay) PMID:23188080; mre11-H68S (amino_acid_mutation, Not assayed or wild type, cell growth assay) PMID:23188080
- ppk32 (serine/threonine protein kinase Ppk32): ppk32delta (deletion, cell growth assay) PMID:27191590
- cdr2 (serine/threonine protein kinase Cdr2): cdr2delta (deletion, cell growth assay) PMID:9843577
- rsv1 (DNA-binding transcription repressor Rsv1): rsv1delta (deletion, cell growth assay) PMID:9372444
